vascular endothelial growth factor receptor 3 binding
Gallus gallus, Gene Ontology annotations

Binding to a vascular endothelial growth factor receptor 3.

Identifier: GO:0043185
Synonyms: fms-like-tyrosine kinase (Flt)-4 binding; VEGF receptor 3 binding; VEGFR 3 binding
Parent terms: is a vascular endothelial growth factor receptor binding
Aspect: molecular function
Evidence codes: IBA biological aspect of ancestor; IEA electronic annotation

Genes annotated directly (1):
- VEGFC (vascular endothelial growth factor C): enables, IBA; IEA
